endometrial carcinoma
Homo sapiens, Rat Genome Database disease ontology annotations

A endometrial cancer that is located in the tissue lining the uterus.

Identifier: DOID:2871
Synonyms: carcinoma of endometrium; carcinoma of the endometrium; endometrial carcinomas; endometrioid carcinoma of female reproductive system; endometrium carcinoma; endometrium carcinomas
Parent terms: is a endometrial cancer; is a carcinoma
Child terms with annotated genes: uterine corpus endometrial carcinoma (8353); Endometrioid Carcinomas (58)
Further genes annotated only to more specific terms: 8339
Evidence codes: IAGP association of genotype and phenotype; IDA direct assay; IEP expression pattern; IMP mutant phenotype; ISO sequence orthology

Genes annotated directly (63):
- APC (APC regulator of Wnt signaling pathway): ISO PMID:21363919 | onset, IAGP PMID:19900189
- ARID1A (AT-rich interaction domain 1A): IAGP from ClinVar
- ATM (ATM serine/threonine kinase): IAGP from ClinVar PMID:10397742; IAGP from ClinVar PMID:11606401; IAGP from ClinVar PMID:133608; 1 more
- AURKA (aurora kinase A): IEP PMID:16311121
- AURKB (aurora kinase B): disease progression, IEP PMID:16311121
- BRAF (B-Raf proto-oncogene, serine/threonine kinase): IAGP PMID:16144912; IAGP from ClinVar PMID:28492532
- BRCA2 (BRCA2 DNA repair associated): IAGP from ClinVar PMID:11920643; IAGP from ClinVar PMID:26467025
- BSG (basigin (Ok blood group)): disease progression, IEP PMID:17342307
- CCNB1 (cyclin B1): IEP PMID:17483252
- CD82 (CD82 molecule): disease progression, IEP PMID:12684410
- CDH1 (cadherin 1): IAGP from ClinVar PMID:11747475; IAGP from ClinVar PMID:15235021; IAGP from ClinVar PMID:19139070; 3 more
- CDH13 (cadherin 13): disease progression, IDA PMID:18519763
- CHEK2 (checkpoint kinase 2): IAGP from ClinVar; IAGP from ClinVar PMID:10617473
- EGFR (epidermal growth factor receptor): IAGP from ClinVar PMID:28492532
- ERAP1 (endoplasmic reticulum aminopeptidase 1): disease progression, IEP PMID:15741767
- FGF7 (fibroblast growth factor 7): IEP PMID:9070494
- GNB1 (G protein subunit beta 1): IAGP from ClinVar PMID:25741868
- GRB2 (growth factor receptor bound protein 2): severity, IEP PMID:22459351
- GSK3B (glycogen synthase kinase 3 beta): severity, IEP PMID:27050373
- H19 (H19 imprinted maternally expressed transcript): severity, IEP PMID:15228427
- HDAC3 (histone deacetylase 3): disease progression, IEP PMID:18714364
- HRAS (HRas proto-oncogene, GTPase): disease progression, IAGP PMID:8960147; IEP PMID:9641239
- JUN (Jun proto-oncogene, AP-1 transcription factor subunit): disease progression, IEP PMID:15800680
- KISS1 (KiSS-1 metastasis suppressor): disease progression, IEP PMID:15949424
- KRAS (KRas proto-oncogene, GTPase): IAGP from ClinVar PMID:16474405
- MAPK1 (mitogen-activated protein kinase 1): IEP PMID:29081408 | severity, IEP PMID:22459351
- MAPK3 (mitogen-activated protein kinase 3): IEP PMID:29081408 | severity, IEP PMID:22459351
- MIR152 (microRNA 152): IDA PMID:21327300
- MLH1 (mutL homolog 1): IAGP from ClinVar; IAGP from ClinVar PMID:10323887; IAGP from ClinVar PMID:12362047; 1 more
- MLH3 (mutL homolog 3): IAGP from ClinVar PMID:25741868
- MMP8 (matrix metallopeptidase 8): IEP PMID:10502722
- MMP9 (matrix metallopeptidase 9): disease progression, IEP PMID:12487935
- MSH2 (mutS homolog 2): IAGP from ClinVar; IAGP from ClinVar PMID:10612827; IAGP from ClinVar PMID:12362047; 3 more
- MSH3 (mutS homolog 3): IAGP from ClinVar PMID:11470537; IAGP from ClinVar PMID:16199547; IAGP from ClinVar PMID:25741868; 1 more
- MSH6 (mutS homolog 6): IAGP from ClinVar; IAGP from ClinVar PMID:10471527; IAGP from ClinVar PMID:10537275; 40 more
- NCOA1 (nuclear receptor coactivator 1): IEP PMID:14751175
- NCOR2 (nuclear receptor corepressor 2): IEP PMID:14751175
- NOS3 (nitric oxide synthase 3): disease progression, IEP PMID:9276029
- PALB2 (partner and localizer of BRCA2): IAGP from ClinVar PMID:17200668; IAGP from ClinVar PMID:25085752; IAGP from ClinVar PMID:28492532
- PIK3R1 (phosphoinositide-3-kinase regulatory subunit 1): IAGP PMID:23636398
- PMS2 (PMS1 homolog 2, mismatch repair system component): IAGP from ClinVar; IAGP from ClinVar PMID:16199547; IAGP from ClinVar PMID:19479271; 3 more
- POLE (DNA polymerase epsilon, catalytic subunit): IAGP PMID:23528559
- PRKCA (protein kinase C alpha): IEP PMID:11371124
- PTEN (phosphatase and tensin homolog): IAGP from ClinVar PMID:10866302; IAGP from ClinVar PMID:10920277; IAGP from ClinVar PMID:16199547; 1 more
- PTGS1 (prostaglandin-endoperoxide synthase 1): disease progression, IEP PMID:18416056
- PTK2 (protein tyrosine kinase 2): severity, IEP PMID:15536334
- RASSF1 (Ras association domain family member 1): IDA PMID:18469797
- RUNX3 (RUNX family transcription factor 3): IAGP PMID:18572225
- SCN5A (sodium voltage-gated channel alpha subunit 5): IAGP from ClinVar PMID:19606473
- SFN (stratifin): IEP PMID:16271083
- SMAD4 (SMAD family member 4): IAGP PMID:10331746 | severity, IEP PMID:15385128
- SPARC (secreted protein acidic and cysteine rich): IDA PMID:17487382
- STK11 (serine/threonine kinase 11): IAGP from ClinVar PMID:25741868
- TES (testin LIM domain protein): exacerbates, IMP PMID:24929083 | severity, IEP PMID:24929083
- TFF1 (trefoil factor 1): disease progression, IEP PMID:9221798
- TIMP1 (TIMP metallopeptidase inhibitor 1): disease progression, IEP PMID:12487935
- TIMP2 (TIMP metallopeptidase inhibitor 2): disease progression, IEP PMID:17009991
- TIMP4 (TIMP metallopeptidase inhibitor 4): disease progression, IEP PMID:12798711
- TP53 (tumor protein p53): IAGP from ClinVar PMID:10761705; ISO PMID:26353976 | severity, IEP PMID:18431720
- WNT2 (Wnt family member 2): IEP PMID:9099960
- WNT3 (Wnt family member 3): IEP PMID:9099960
- WNT4 (Wnt family member 4): IEP PMID:9099960
- WNT5A (Wnt family member 5A): IEP PMID:9099960
